Organism: Homo sapiens
Source: ChEA3, ENCODE ChIP-seq library
Content: genes bound by the factor in one ENCODE ChIP-seq experiment

Putative targets (1566):
AAAS, AADAT, AANAT, AARS2, ABCA15P, ABCA17P, ABCA2, ABCB7, ABCC10, ABCD2, ABCD4, ABHD8, ABLIM3, ABR, ACAD10, ACAT1, ACBD6, ACCS, ACKR3, ACOT13, ACP2, ACTL8, ADAM17, ADAM32, ADAMTS1,
ADAP1, ADAT2, ADCYAP1, ADD2, ADPRS, ADSL, ADSS2, AFF1, AGAP2-AS1, AGFG1, AGO1, AHCY, ALCAM, ALDH5A1, ALDH6A1, ALDH7A1, ALG10, ALG13, ALG5, ALKBH2, ALKBH3, ALKBH4, ALKBH5, ALOXE3, AMFR,
ANGPTL2, ANK3, ANKFY1, ANKIB1, ANKRD18DP, ANKRD2, ANKRD20A5P, ANKRD31, ANKRD44, ANKRD46, ANKRD52, ANKRD6, ANKRD63, ANKS6, ANO3, ANO6, ANP32B, ANTXR1, ANXA2P2, ANXA7, AP2A2, AP4E1, APBA3, API5, APOBEC3F,
AQP3, AQR, ARB2A, ARF4, ARF6, ARFGEF2, ARHGAP11A, ARL4A, ARL8B, ARMC10, ARMC12, ARMC5, ARPC3, ARPP19, ARSA, ARSK, ARV1, ASAH1, ASAP3, ASB6, ASB8, ASF1A, ASNS, ATAD2B, ATG16L1,
ATG16L2, ATN1, ATOX1, ATP10D, ATP12A, ATP5ME, ATP6V0B, ATP6V0E2, ATP6V1C1, ATP6V1D, ATP6V1G2, ATXN7L1, AXIN1, B3GAT3, B3GLCT, B4GALNT1, B4GALT1, BACE1, BACH2, BAIAP2, BAK1, BAMBI, BANF1, BANK1, BARX2,
BATF2, BBS10, BCAR3, BCAS4, BCAT2, BCL2L1, BCRP2, BDH2, BECN1, BEND3, BICRA, BIRC2, BIRC3, BLM, BLOC1S5, BLOC1S5-TXNDC5, BMPER, BNC2, BNIP1, BNIP3L, BOD1L1, BOLA3, BOLA3-DT, BOLL, BORCS5,
BPGM, BRF2, BRIX1, BTBD18, BTC, C1QBP, C1QL2, C1QL4, C1RL, C1S, C2CD4A, CAB39, CAB39L, CACNG7, CADM1, CAGE1, CALB2, CAMK2D, CAMK4, CAMLG, CARD8-AS1, CARM1, CASP3, CASP7, CASTOR3P,
CATSPERD, CATSPERG, CATSPERT, CAV1, CBLC, CBLN2, CBR4, CCBE1, CCDC142, CCDC144A, CCDC144NL, CCDC149, CCDC163, CCDC59, CCDC6, CCDC69, CCDC7, CCDC83, CCDC88A, CCND1, CCNJ, CCT2, CCZ1, CCZ1B, CD24,
CD274, CD80, CD82, CDC37L1, CDC42BPG, CDC42SE1, CDC73, CDCA7, CDCA8, CDH11, CDK11A, CDK17, CDK20, CDKN2B-AS1, CDS2, CEBPA, CEBPB, CELF1, CEP120, CEP135, CEP20, CEP57L1, CERCAM, CES3, CETN4P,
CFAP251, CFAP58, CGB1, CGB2, CHAC1, CHAC2, CHCHD5, CHD1L, CHD9, CHGB, CHMP5, CHN1, CIAO3, CIB2, CILK1, CITED2, CIZ1, CKAP5, CLDN1, CLDN6, CLGN, CLIP3, CLOCK, CLTB, CLU,
CLUL1, CMC1, CMTR2, CNIH1, CNNM3, CNPY2, COCH, COG2, COG6, COG8, COIL, COL12A1, COL14A1, COL21A1, COL6A2, COL6A4P1, COL8A2, COMMD6, COMMD8, COMTD1, COPS4, COPS8, COQ10A, COQ10B, COQ2,
COX15, COXFA4L2, CPE, CPEB3, CPNE4, CPSF1, CPT1B, CRACR2A, CRBN, CREB3L4, CREBBP, CREG2, CREM, CRLF3, CRYBB2P1, CRYZ, CSF1, CSNK1G2, CSPP1, CSRNP3, CSTF2, CSTF3, CT62, CTNNA2, CTPS1,
CTR9, CUL5, CUX1, CXCL2, CXCL3, CYB561D1, CYP4V2, CYP7B1, CYRIB, DAB2, DAGLA, DAPK3, DAZAP2, DBNDD1, DCAF10, DCLRE1B, DCTN1, DDAH2, DDOST, DDX46, DDX47, DDX52, DDX6, DECR1, DEF6,
DEF8, DENND3, DENND4B, DENND6B, DET1, DGAT2, DHRS13, DHRS7, DIAPH2, DIP2B, DMAC2, DMAP1, DNAH7, DNAJC11, DNLZ, DNM1, DNM1L, DNMT3A, DOC2GP, DOP1A, DPEP3, DPH2, DPH7, DPP8, DPP9,
DPY19L1, DPYSL3, DRC2, DTD1, DTWD2, DUSP10, DUSP11, DUSP12, DYNC2H1, DYNLL1, DYNLT2, EARS2, ECD, ECE2, ECHDC2, ECI1, EDAR, EDN1, EEA1, EFHD1, EHD1, EHD2, EHD3, EI24, EID2,
EID2B, EIF1AD, EIF2B4, EIF2D, EIF3G, EIF4E2, EIF4EBP3, EIF5B, ELL, ELMO2, ELMOD1, ELOVL7, EMC9, EML5, EMP2, ENDOG, ENOX1, EOMES, EP300, EP400, EPB41L2, EPDR1, EPRS1, ERBB3, ERCC5,
ERCC6, ERGIC3, ERICH6, ERMN, ERMP1, EXD1, EXD3, EXOG, EXOSC1, EXOSC6, EXT2, EXTL3, F10, F2R, F5, FADS1, FADS2, FAM114A2, FAM124A, FAM131C, FAM133B, FAM149B1, FAM161B, FAM162A, FAM162B,
FAM171A2, FAM171B, FAM199X, FAM225A, FAM225B, FAM3C, FAM43A, FAM50B, FAM66B, FAM66C, FAM66D, FAM8A1, FANCI, FASN, FBXL13, FBXL7, FBXL9P, FBXO34, FBXO4, FBXO43, FBXO46, FBXO47, FBXO6, FBXO7, FBXO9,
FBXW5, FCHO2, FGFBP2, FHIP2A, FIBIN, FIBP, FITM2, FLRT3, FLT3LG, FNDC1, FNIP1, FNTB, FOXA3, FOXN2, FRG1, FRMD4B, FRY, FSD1L, FTO, FTSJ3, FUCA1, FUZ, FXR1, FYN, GAA,
GAB1, GABPB2, GADD45G, GALNT14, GALNT16, GALNT4, GALNTL6, GALT, GAMT, GAPVD1, GAS2, GATA6, GATAD1, GBA1LP, GBE1, GCHFR, GDE1, GDF15, GDPD1, GEM, GEMIN4, GFM1, GGACT, GGNBP1, GGT7,
GHITM, GJC3, GLB1L3, GLIPR1L2, GLIS3, GLRA1, GLTP, GLUD2, GMPS, GNAS, GNAS-AS1, GNPDA2, GOLM1, GOLPH3L, GOSR1, GOSR2, GOT2, GPATCH2, GPBP1, GPCPD1, GPKOW, GPR137, GPR156, GPR160, GPR37,
GPRC5A, GPSM2, GRAMD1C, GRIA4, GRIK4, GRK4, GRPR, GSTA4, GSTM1, GSTM4, GSTP1, GSTZ1, GTF2F1, GTF2I, GTPBP10, GTPBP4, GTPBP8, GTSE1, GUCY1B1, GUK1, GUSBP4, GXYLT2, GYG1, GYS1, H1-1,
H3C2, H4C4, H4C9, HAAO, HACL1, HADHA, HADHB, HARS1, HARS2, HAUS6, HBQ1, HCG25, HDAC2, HDDC3, HEATR5A, HECTD2, HECW2, HEXB, HEXIM2, HGF, HIBADH, HIBCH, HIC1, HIF1AN, HINT1,
HINT3, HIVEP2, HLCS, HM13, HMGB3P1, HMGN3, HMOX1, HMSD, HNRNPUL1, HOMER3, HOOK2, HPD, HPDL, HS1BP3, HS3ST1, HS3ST3B1, HSD17B11, HSD17B6, HSD3B7, HSPA2, HSPA4L, HSPH1, HTR1E, HTR7, HYCC2,
HYKK, HYOU1, IARS1, IBA57, ICE2, IER2, IFFO1, IFI27L2, IFI35, IFRD2, IFT38, IFT46, IGBP1, IKBIP, IL6R, ILK, IMPDH2, INKA2, INO80D, INPP5E, INPP5F, INSYN2B, INTS1, INTS3, INTS9,
IQGAP2, IRAG1-AS1, IRAK2, IRAK4, IRF1, IRF9, ITFG1, ITGA1, ITGA6, ITGB3, IWS1, IZUMO4, JADE1, JADE2, JAGN1, JAK2, JMJD1C, KAT2B, KAT5, KAT6B, KCNC1, KCNF1, KCNIP4, KCNJ11, KCNJ6,
KCNS1, KCNT1, KCTD12, KCTD18, KDELR1, KDM1A, KDM3B, KHK, KIAA0040, KIAA1191, KIF20B, KIF21A, KIF26B, KIF27, KIF9-AS1, KIFAP3, KIFBP, KIFC3, KITLG, KLHDC9, KLHL27, KMT2E, KMT2E-AS1, KRI1, KRIT1,
KRTCAP2, KY, KYNU, LAMA2, LAMB2, LAMC1, LAMC3, LENG1, LIN7B, LIN7C, LIN9, LINC00240, LINC00254, LINC00473, LINC02389, LIX1, LMBR1L, LMCD1, LMO1, LOH12CR2, LPAR1, LPGAT1, LRIF1, LRIG3, LRP2,
LRRC15, LRRC36, LRRC41, LRRC59, LRRC71, LRRC8C, LRRC8C-DT, LRRK2, LRRTM3, LSM11, LUC7L2, LXN, LYPD6, LYRM2, MALL, MAMLD1, MAN2A1, MAN2C1, MANSC1, MAP3K20, MAP4K2, MAP4K5, MAP7, MAPK1IP1L, MAPT,
MARCHF7, MARVELD2, MAST1, MAT2B, MATK, MAU2, MB, MCCC1, MCFD2, MCIDAS, MCM3AP-AS1, MDC1, MDM2, MDP1, MEAF6, MECR, MED12L, MED17, MED28, MED4, MELTF-AS1, MEST, MESTIT1, METAP1, METTL2A,
METTL2B, MFAP3, MICAL1, MICAL3, MIEN1, MIF4GD, MINDY2, MIPEP, MIR100HG, MIR1247, MIR1281, MIR130A, MIR1322, MIR152, MIR155HG, MIR197, MIR22, MIR2277, MIR330, MIR3939, MIR449C, MIR614, MIR636, MIS18A, MIS18BP1,
MKNK2, MLLT11, MLLT3, MMACHC, MME, MMP10, MMP19, MNAT1, MND1, MNMIP1, MOB1B, MOB3B, MORF4L2, MORN4, MOXD1, MREG, MRPL12, MRPL23, MRPL34, MRPL38, MRPL39, MRPL58, MRPS2, MRPS33, MS4A15,
MSL1, MT1DP, MTCH2, MTDH, MTERF1, MTHFD1L, MTIF2, MTMR6, MTMR9, MTMR9LP, MUS81, MYBL1, MYH10, MYH7B, MYO18A, MYO9A, MYOF, MZT2A, MZT2B, N4BP1, N4BP2, NAA20, NABP2, NADK2, NAE1,
NAPB, NBEA, NBL1, NBN, NBPF10, NCBP2, NCEH1, NCKAP1, NCOA3, NCOA4, NCOR1, NDC1, NDST3, NDST4, NDUFA7, NDUFAF4, NDUFB10, NDUFB11, NDUFB3, NDUFB7, NDUFV1, NECAP2, NEDD4, NEFL, NEGR1,
NEK10, NEK5, NELFA, NELFB, NEURL3, NFE2, NFKBIA, NFKBIL1, NFS1, NFU1, NHEJ1, NHLRC1, NIP7, NIPSNAP2, NKIRAS1, NLE1, NLRX1, NMT2, NMUR1, NOAZFP, NOB1, NOC3L, NOL7, NOL9, NOM1,
NOP10, NOXA1, NPPC, NPY1R, NPY2R, NR2C1, NR4A3, NRF1, NRG2, NRIP2, NSG2, NSMCE1, NSMCE4A, NTHL1, NTRK2, NTS, NUCB1, NUDT17, NUDT22, NUP205, NUP43, NUS1, NXPH1, OCRL, ODAD1,
ODAD3, OGFRL1, OMA1, OPA1, OR2L13, OR51E2, OSBPL6, OSBPL7, OSGEPL1, OVCA2, OXTR, P4HA1, P4HTM, PAICS, PAIP1, PAIP2, PAK1, PAK6, PALM2AKAP2, PALM3, PANK2, PARL, PARP1, PARP3, PBLD,
PCCB, PCDH15, PCDHAC1, PCDHB7, PCDHGA11, PCDHGA12, PCDHGA2, PCDHGB7, PCDHGC3, PCGEM1, PCGF5, PCNA, PCNX1, PCP4, PCSK5, PDCD11, PDCL3, PDE3B, PDE4A, PDLIM1, PDRG1, PDS5A, PDS5B, PDSS2, PDZD9,
PELI1, PELI2, PES1, PEX1, PEX12, PEX5L, PF4V1, PFDN5, PFKFB2, PHAX, PHKB, PHKG1, PIGC, PIGO, PIGW, PIH1D2, PIK3IP1, PIN1, PINK1, PIPOX, PIR, PKIG, PKN2, PKN3, PKNOX2,
PLA2G3, PLEKHA8P1, PLEKHJ1, PLPP6, PLRG1, PLXNB3, PMEPA1, PMPCB, PNPLA4, PODNL1, POFUT1, POLDIP3, POLE3, POLM, POLR1F, POLR2C, POLR2D, POLR2H, POLR2J2, POLR2J3, POLR3A, POLR3B, POLR3E, POLR3GL, POMT2,
POU2F1, POU5F2, PPA2, PPARG, PPAT, PPIF, PPIH, PPM1F, PPP1CA, PPP1CB, PPP1R14A, PPP1R37, PPP1R3C, PPP1R9A, PPP2CB, PPP6C, PPT1, PRAME, PRCP, PRDM1, PRDX3, PRDX5, PRECSIT, PREP, PRICKLE2,
PRICKLE3, PRIM1, PRKCG, PRKCQ, PRMT7, PRPF18, PRPF40B, PRPF6, PRR16, PRSS30P, PRSS41, PRSS50, PRTFDC1, PSD3, PSMB4, PSMB5, PSMC3IP, PSMD8, PTGER1, PTGS2, PTK2, PTP4A2, PTPRE, PTPRK, PUM1,
PUS7L, PXDC1, PXYLP1, QDPR, QRFP, R3HCC1, RAB11A, RAB11FIP2, RAB12, RAB14, RAB1A, RAB24, RAB27B, RAB2B, RAB30, RAB6A, RABGGTA, RAD1, RAD51D, RAF1, RALGAPA1, RAPGEF3, RARS1, RASGEF1C, RASGRP1,
RBBP6, RBM10, RBM17, RBM34, RBM45, RBM47, RBM48, RBMXL2, RCAN2, RCC2, REEP5, REPS1, RERG, RETREG2, REXO2, RFESD, RGMB, RGPD8, RGS7BP, RGS9, RHBDD2, RHOC, RHOJ, RHOT1, RHOT2,
RIMS1, RINT1, RMDN1, RNASE8, RNF123, RNF135, RNF141, RNF144A, RNF150, RNF152, RNF207, RNF216, RNF216P1, RNF217-AS1, RNF39, RNF7, RNLS, RNPEPL1, ROMO1, ROR1, RORA, RP9P, RPGR, RPIA, RPL10A,
RPL11, RPL18, RPL26, RPL26L1, RPL29, RPL3, RPL36, RPL36A, RPL36A-HNRNPH2, RPL38, RPL5, RPL7L1, RPLP0, RPP14, RPP40, RPS15, RPS17, RPS20, RPS3A, RPS4X, RPS6KA5, RPS7, RRP1, RRP8, RRS1,
RSAD1, RSBN1L, RSF1, RSL24D1, RSPH3, RSPO2, RTN4R, RUBCN, RUFY2, RUFY4, RUNX1T1, RUSC2, RWDD3, RWDD4, SAAL1, SAE1, SAMHD1, SARAF, SCAF8, SCAMP1, SCAP, SCG2, SCN2A, SCN3A, SCNN1G,
SCO1, SCO2, SCRN2, SDC1, SEC14L1, SEC62, SELENOV, SELL, SEMA3G, SEMA6A, SERGEF, SERPINB9, SERPINI1, SETD1A, SF1, SF3A3, SF3B2, SFI1, SGCE, SGCZ, SGK1, SGSM3, SH3BGRL3, SH3GLB1, SH3KBP1,
SHCBP1, SIKE1, SIRT4, SLAIN2, SLC14A2, SLC16A14, SLC16A9, SLC19A1, SLC19A2, SLC22A17, SLC25A15, SLC25A18, SLC25A22, SLC25A37, SLC25A38, SLC25A4, SLC25A44, SLC25A48, SLC25A5-AS1, SLC25A51, SLC26A6, SLC27A2, SLC2A11, SLC30A5, SLC31A2,
SLC35A1, SLC35B1, SLC35B2, SLC35B4, SLC35E2B, SLC36A1, SLC37A2, SLC37A4, SLC38A4, SLC44A3, SLC48A1, SLC50A1, SLC60A2, SLC61A1, SLC6A15, SLC6A17, SLC7A6OS, SMARCD1, SMCP, SMTNL2, SNAI1, SNAPC5, SNAR-G1, SNAR-G2, SNHG11,
SNHG20, SNHG7, SNORA17A, SNORD111B, SNRNP40, SNRPD1, SNX19, SNX2, SOAT1, SOCS2, SOCS4, SOCS5, SORL1, SOS1, SOX13, SPAST, SPATA20, SPATS2L, SPECC1, SPEF2, SPG11, SPINK2, SPOCK1, SPP1, SPRYD4,
SPRYD7, SPSB4, SPTY2D1, SREK1IP1, SRF, SRGAP1, SRGAP3, SRM, SRRM3, SRRT, SRSF10, SRSF3, SRSF4, SRSF9, SSBP4, STAG1, STAG2, STAM2, STARD7, STEAP1, STEAP1B, STEAP2, STIP1, STK4, STX16,
STX16-NPEPL1, STYK1, SUGT1P3, SULF2, SV2B, SYCE3, SYS1, TAB1, TADA1, TADA3, TAF12, TAF13, TAF1B, TAF1C, TAFA2, TAMM41, TARS2, TBC1D14, TBC1D19, TBC1D20, TBPL2, TBX1, TBX21, TCHP, TCN2,
TCTN1, TCTN3, TEKT2, TEN1, TEN1-CDK3, TEX261, TFAP4, TGDS, TGFBI, THAP2, THAP8, THOC2, THSD1P1, THUMPD1, TIGD4, TIMCC, TIMM8B, TIMP2, TIPARP-AS1, TIPRL, TK1, TLCD1, TLCD5, TLL2, TLR1,
TLR10, TLR6, TM2D3, TMBIM1, TMBIM4, TMC7, TMED1, TMED3, TMED8, TMEM106A, TMEM106C, TMEM107, TMEM11, TMEM128, TMEM150A, TMEM179B, TMEM184A, TMEM208, TMEM219, TMEM221, TMEM223, TMEM242, TMEM255B, TMEM44, TMEM51,
TMEM65, TMOD4, TMPRSS12, TMT1B, TMX4, TNFRSF10A, TNFRSF14, TNS1, TNS3, TOM1, TOMM20L, TOMM22, TOMM7, TOR2A, TOX4, TP53I11, TPD52L1, TPGS2, TPH2, TPM1, TPPP3, TPST1, TRA2B, TRAF1, TRAF6,
TRAM1, TRAPPC11, TRAPPC5, TRHDE, TRIB3, TRIM61, TRIP4, TRMT2A, TRO, TRPC4AP, TRPT1, TSC2, TSC22D3, TSFM, TSLIG3C, TSPAN6, TSSK3, TTC33, TTC5, TTC7B, TTLL4, TTPAL, TTYH1, TUBB2A, TUBE1,
TUBGCP5, TUFM, TWSG1, TXNRD1, TYSND1, TYW3, U2AF1, UBA6, UBA6-DT, UBAC1, UBAC2, UBE2L6, UBE2Q2P1, UBE3D, UBFD1, UBL7, UBR3, UBR7, UBXN2B, ULBP1, ULK3, UNC5B, UNC79, UQCRC1, USP15,
USP2, USP25, USP4, USP42, USPL1, UTP25, UTP6, VCF1, VGLL2, VIRMA, VPS13A, VPS25, VPS36, VPS37D, VPS4A, VPS8, VTI1A, WARS2, WDFY3-AS2, WDHD1, WDR33, WDR41, WDR5B, WDR70, WDR83OS,
WFDC10A, WIF1, WIPF2, WLS, WNK1, WRAP73, WRNIP1, WSCD2, WWC3, XKR5, XTBD1, XYLB, YKT6, YME1L1, YTHDF2, ZBBX, ZBED11, ZBTB33, ZBTB45, ZBTB8A, ZC3H10, ZC3H12D, ZC3H13, ZC3H7A, ZC3H7B,
ZC3HAV1, ZC4H2, ZCCHC4, ZCCHC9, ZDHHC1, ZDHHC5, ZDHHC6, ZDHHC7, ZEB2, ZFAND4, ZFAND5, ZNF114, ZNF133, ZNF140, ZNF180, ZNF212, ZNF219, ZNF260, ZNF266, ZNF268, ZNF280C, ZNF282, ZNF335, ZNF337, ZNF341,
ZNF362, ZNF398, ZNF419, ZNF425, ZNF433, ZNF485, ZNF490, ZNF491, ZNF502, ZNF525, ZNF548, ZNF554, ZNF555, ZNF585A, ZNF589, ZNF593, ZNF600, ZNF607, ZNF611, ZNF627, ZNF638, ZNF649, ZNF670, ZNF670-ZNF695, ZNF674,
ZNF691, ZNF695, ZNF697, ZNF701, ZNF746, ZNF765, ZNF767P, ZNF783, ZNF785, ZNF786, ZNF805, ZNF814, ZNF883, ZNRF2, ZRANB2, ZSCAN12

Experiment (factor, cell type, genome): CTCF BRAINMICROVASCULARENDOTHELIALCELL HG19
